# hereditary sensory and autonomic neuropathy type 9

Organism: Homo sapiens
Source: DISEASES (Jensen lab), knowledge channel; confidence from 1 to 5

A hereditary sensory and autonomic neuropathy characterized by global developmental delay, intellectual disability, hypotonia, dysarthria, abnormal gait, hyporeflexia, and central hypoventilation or apnea that has material basis in homozygous or compound heterozygous mutation in the TECPR2 gene on chromosome 14q32. Additional symptoms due to peripheral neuropathy or autonomic dysfunction are more variable.

Genes annotated directly (1):
- TECPR2 (tectonin beta-propeller repeat containing 2): confidence 5, MedlinePlus

Identifier: DOID:0110801
Synonyms: autosomal recessive spastic paraplegia 49; autosomal recessive spastic paraplegia type 49; hereditary sensory and autonomic neuropathy type IX; hereditary sensory and autonomic neuropathy type IX, with developmental delay; hereditary spastic paraplegia 49; HSAN9
Parent terms: is a hereditary sensory and autonomic neuropathy; is a autosomal recessive disease; is a hereditary spastic paraplegia
